# negative regulation of fatty acid oxidation

Organism: Mus musculus
Source: Gene Ontology annotations
Aspect: biological process
Evidence codes: IDA direct assay; IEA electronic annotation; IGI genetic interaction; IMP mutant phenotype; ISO sequence orthology

Any process that stops, prevents, or reduces the frequency, rate or extent of fatty acid oxidation.

Genes annotated directly (12):
- Acadl (acyl-Coenzyme A dehydrogenase, long-chain): involved in, IMP PMID:15639194
- Acacb (acetyl-Coenzyme A carboxylase beta): involved in, IMP PMID:11283375; IMP PMID:18487439
- Dgat2 (diacylglycerol O-acyltransferase 2): involved in, ISO; IEA
- Fmo2 (flavin containing monooxygenase 2): acts upstream of or within, IGI with Fmo1, Fmo4 (occurs in skeletal muscle) PMID:24792439
- Mir199a-2 (microRNA 199a-2): acts upstream of or within, IDA (occurs in cardiac muscle tissue; negatively regulates fatty acid oxidation) PMID:24011070; IMP (negatively regulates fatty acid oxidation) PMID:24011070
- Acadvl (acyl-Coenzyme A dehydrogenase, very long chain): involved in, IMP PMID:15639194
- Sirt4 (sirtuin 4): involved in, IDA PMID:23746352; IMP PMID:24043310; IEA; ISO
- Appl2 (adaptor protein, phosphotyrosine interaction, PH domain and leucine zipper containing 2): involved in, IMP PMID:19661063
- Sox9 (SRY (sex determining region Y)-box 9): involved in, IDA PMID:32103177
- Mir214 (microRNA 214): acts upstream of or within, IDA (occurs in cardiac muscle tissue; negatively regulates fatty acid oxidation) PMID:24011070; IMP (occurs in cardiac muscle tissue; negatively regulates fatty acid oxidation) PMID:24011070
- Fmo1 (flavin containing monooxygenase 1): acts upstream of or within, IGI with Fmo2, Fmo4 (occurs in skeletal muscle) PMID:24792439
- Fmo4 (flavin containing monooxygenase 4): acts upstream of or within, IGI with Fmo1, Fmo2 (occurs in skeletal muscle) PMID:24792439

Further genes annotated to more specific terms (5):
Akt1, Cnr1, Etfbkmt, Mfsd2a, Plin5

Identifier: GO:0046322
Synonyms: down regulation of fatty acid oxidation; down-regulation of fatty acid oxidation; downregulation of fatty acid oxidation
Parent terms: is a negative regulation of fatty acid metabolic process; is a regulation of fatty acid oxidation
Regulates: negatively regulates fatty acid oxidation
Child terms with annotated genes: negative regulation of fatty acid beta-oxidation (6)
